Organism: Homo sapiens
Source: miEAA, GO Annotations indirect mature

microRNAs (308):
hsa-miR-186-5p, hsa-miR-571, hsa-miR-921, hsa-miR-548ah-3p, hsa-miR-1255b-5p, hsa-miR-940, hsa-miR-99b-3p, hsa-miR-6767-3p, hsa-miR-3121-5p, hsa-miR-548ab, hsa-miR-6847-5p, hsa-miR-642a-3p, hsa-miR-1277-5p, hsa-miR-548ay-5p, hsa-miR-548s, hsa-miR-6802-3p, hsa-miR-10b-5p, hsa-miR-96-5p, hsa-miR-182-5p, hsa-miR-3689d, hsa-miR-208a-5p, hsa-miR-125a-3p, hsa-miR-550a-5p, hsa-miR-4279, hsa-miR-5011-5p,
hsa-miR-941, hsa-miR-548c-5p, hsa-miR-6811-3p, hsa-miR-6790-3p, hsa-miR-377-5p, hsa-miR-4307, hsa-miR-7855-5p, hsa-miR-15b-5p, hsa-miR-5587-5p, hsa-miR-4763-3p, hsa-miR-103a-3p, hsa-miR-6867-5p, hsa-miR-24-3p, hsa-miR-4537, hsa-miR-371b-5p, hsa-miR-4726-3p, hsa-miR-574-5p, hsa-miR-30b-3p, hsa-miR-6504-5p, hsa-miR-2115-5p, hsa-miR-25-3p, hsa-miR-498-5p, hsa-miR-6785-5p, hsa-miR-297, hsa-miR-4743-3p,
hsa-miR-6722-3p, hsa-miR-197-3p, hsa-miR-3925-3p, hsa-miR-7975, hsa-miR-6851-5p, hsa-miR-548bb-5p, hsa-miR-548aj-3p, hsa-miR-511-3p, hsa-miR-490-5p, hsa-miR-107, hsa-miR-6858-3p, hsa-miR-4786-5p, hsa-miR-6877-3p, hsa-miR-4487, hsa-miR-877-3p, hsa-miR-6821-3p, hsa-miR-548am-5p, hsa-miR-124-3p, hsa-miR-548d-5p, hsa-miR-3689b-3p, hsa-miR-3926, hsa-miR-3074-3p, hsa-miR-6732-3p, hsa-miR-548j-5p, hsa-miR-4269,
hsa-miR-27b-3p, hsa-miR-4692, hsa-miR-3149, hsa-miR-548d-3p, hsa-miR-1-3p, hsa-miR-770-5p, hsa-miR-548as-3p, hsa-miR-548o-5p, hsa-miR-92a-3p, hsa-miR-149-5p, hsa-miR-21-5p, hsa-miR-15a-5p, hsa-miR-6715b-5p, hsa-miR-1273h-5p, hsa-miR-155-5p, hsa-miR-548ak, hsa-miR-371a-5p, hsa-miR-6849-3p, hsa-miR-548j-3p, hsa-miR-329-3p, hsa-miR-4717-3p, hsa-miR-7162-5p, hsa-miR-4735-5p, hsa-miR-4330, hsa-miR-32-5p,
hsa-miR-4257, hsa-miR-6764-5p, hsa-miR-6808-5p, hsa-miR-548z, hsa-miR-4676-5p, hsa-miR-6771-3p, hsa-miR-30c-5p, hsa-miR-670-3p, hsa-miR-3613-3p, hsa-miR-335-5p, hsa-miR-3941, hsa-miR-1915-3p, hsa-miR-548ac, hsa-miR-23b-3p, hsa-miR-1304-3p, hsa-miR-4643, hsa-miR-559, hsa-miR-146a-5p, hsa-miR-26b-5p, hsa-miR-92b-3p, hsa-miR-4465, hsa-miR-455-3p, hsa-miR-578, hsa-miR-4760-3p, hsa-miR-6502-5p,
hsa-miR-34a-5p, hsa-miR-5690, hsa-miR-590-3p, hsa-miR-8485, hsa-miR-6872-3p, hsa-miR-526b-5p, hsa-miR-363-3p, hsa-miR-425-5p, hsa-miR-4789-3p, hsa-miR-367-3p, hsa-miR-4794, hsa-miR-122-3p, hsa-miR-548as-5p, hsa-miR-6883-5p, hsa-miR-92a-1-5p, hsa-miR-195-5p, hsa-miR-208b-5p, hsa-miR-610, hsa-miR-567, hsa-miR-484, hsa-miR-4454, hsa-miR-558, hsa-miR-548b-5p, hsa-miR-6727-3p, hsa-miR-7844-5p,
hsa-miR-769-5p, hsa-miR-192-5p, hsa-miR-3192-5p, hsa-miR-200b-3p, hsa-miR-493-3p, hsa-miR-596, hsa-miR-516a-3p, hsa-miR-4514, hsa-miR-497-5p, hsa-miR-4511, hsa-miR-874-5p, hsa-miR-548a-5p, hsa-miR-6819-3p, hsa-miR-1909-3p, hsa-miR-1255a, hsa-miR-548am-3p, hsa-miR-4691-3p, hsa-miR-6499-3p, hsa-miR-223-5p, hsa-miR-548ae-3p, hsa-miR-1271-3p, hsa-miR-664a-5p, hsa-miR-4635, hsa-miR-7854-3p, hsa-miR-3942-3p,
hsa-miR-4652-3p, hsa-miR-642b-3p, hsa-miR-7106-5p, hsa-miR-520d-5p, hsa-miR-3064-5p, hsa-miR-6086, hsa-miR-7851-3p, hsa-miR-1228-3p, hsa-miR-4667-3p, hsa-miR-500b-3p, hsa-miR-891a-3p, hsa-miR-214-5p, hsa-miR-3184-3p, hsa-miR-212-3p, hsa-miR-7977, hsa-miR-548i, hsa-miR-3616-5p, hsa-miR-3675-3p, hsa-miR-6771-5p, hsa-miR-3934-5p, hsa-miR-616-5p, hsa-miR-6746-5p, hsa-miR-603, hsa-miR-5581-3p, hsa-miR-1301-5p,
hsa-miR-548n, hsa-miR-675-5p, hsa-miR-548ap-5p, hsa-miR-7705, hsa-miR-6893-5p, hsa-miR-128-3p, hsa-miR-1264, hsa-miR-548h-3p, hsa-miR-548ad-5p, hsa-miR-4722-3p, hsa-miR-5197-3p, hsa-miR-1207-5p, hsa-miR-6876-5p, hsa-miR-4728-5p, hsa-miR-550a-3-5p, hsa-miR-20b-5p, hsa-miR-6840-3p, hsa-miR-424-5p, hsa-miR-514b-5p, hsa-miR-764, hsa-miR-372-5p, hsa-miR-548b-3p, hsa-miR-548x-3p, hsa-miR-573, hsa-miR-378a-5p,
hsa-miR-548bb-3p, hsa-miR-122-5p, hsa-miR-6779-5p, hsa-miR-4710, hsa-miR-1297, hsa-miR-4742-5p, hsa-miR-6516-5p, hsa-miR-548h-5p, hsa-miR-7703, hsa-miR-6847-3p, hsa-miR-373-5p, hsa-miR-3157-5p, hsa-miR-219a-1-3p, hsa-miR-4476, hsa-miR-26a-5p, hsa-miR-16-5p, hsa-miR-4284, hsa-miR-6864-3p, hsa-miR-3689a-3p, hsa-miR-6747-3p, hsa-miR-1224-3p, hsa-miR-633, hsa-miR-548au-5p, hsa-miR-221-3p, hsa-miR-193b-3p,
hsa-miR-548w, hsa-miR-575, hsa-miR-1245a, hsa-miR-6813-3p, hsa-miR-6744-5p, hsa-miR-483-3p, hsa-miR-3190-5p, hsa-miR-17-5p, hsa-miR-548y, hsa-miR-564, hsa-miR-3689c, hsa-miR-524-5p, hsa-miR-6799-5p, hsa-miR-212-5p, hsa-miR-200c-3p, hsa-miR-384, hsa-miR-3200-3p, hsa-miR-1976, hsa-miR-4775, hsa-miR-3160-3p, hsa-miR-190a-3p, hsa-miR-328-3p, hsa-miR-508-5p, hsa-miR-133a-3p, hsa-miR-4294,
hsa-miR-4802-3p, hsa-miR-181a-5p, hsa-miR-7847-3p, hsa-miR-548ar-5p, hsa-miR-6514-3p, hsa-miR-6838-5p, hsa-miR-10a-5p, hsa-miR-548aq-5p, hsa-miR-133b, hsa-miR-4321, hsa-miR-149-3p, hsa-miR-5571-3p, hsa-miR-3672, hsa-miR-6073, hsa-miR-766-3p, hsa-miR-6780a-5p, hsa-miR-548aq-3p, hsa-miR-3174, hsa-miR-4712-5p, hsa-miR-548ae-5p, hsa-miR-4684-5p, hsa-miR-4267, hsa-miR-4325, hsa-miR-142-3p, hsa-miR-362-3p,
hsa-miR-181b-5p, hsa-miR-215-5p, hsa-miR-513c-5p, hsa-miR-516b-3p, hsa-miR-3685, hsa-miR-6865-3p, hsa-miR-6501-3p, hsa-miR-490-3p

microRNA set: histone H2A monoubiquitination (GO:0035518)
